Organism: Macaca mulatta
Source: Gene Ontology annotations
Aspect: biological process
Evidence codes: IEA electronic annotation

Genes annotated directly (2):
- WDR1 (WD repeat domain 1): involved in, IEA
- SH3BP1 (SH3 domain binding protein 1): involved in, IEA

Further genes annotated to more specific terms (38):
LOC695267, CAPG, SWAP70, TMOD4, PLEKHH2, EPS8, ASB2, VILL, CAPZA3, TMOD3, F2RL1, MTPN, TLR9, LMOD2, AVIL, TMOD1, ACTN2, TMOD2, CERS5, LMOD1, CAPZB, CARMIL1, PLEK, LMOD3, TWF1,
GSN, ADD1, VIL1, ADD3, PIK3CA, CARMIL2, CAPZA2, CFL2, ADD2, CAPZA1, CRACD, FLII, SCIN

GO term: regulation of actin filament depolymerization
Any process that modulates the frequency, rate or extent of the disassembly of actin filaments by the removal of actin monomers from a filament.
Identifier: GO:0030834
Synonyms: regulation of actin depolymerization
Parent terms: is a regulation of actin polymerization or depolymerization; is a regulation of protein depolymerization
Regulates: regulates actin filament depolymerization
Child terms with annotated genes: negative regulation of actin filament depolymerization (29); positive regulation of actin filament depolymerization (8); regulation of barbed-end actin filament capping (5)
